# regulation of protein processing

Organism: Rattus norvegicus
Source: Gene Ontology annotations
Aspect: biological process
Evidence codes: ISO sequence orthology

Any process that modulates the frequency, rate or extent of protein processing, a protein maturation process achieved by the cleavage of a peptide bond or bonds within a protein.

Genes annotated directly (3):
- Cln3 (CLN3 lysosomal/endosomal transmembrane protein, battenin): involved in, ISO
- Prss37 (serine protease 37): involved in, ISO
- Rnf139 (ring finger protein 139): involved in, ISO

Genes annotated directly: acts upstream of or within, ISO (10):
Cwh43, Ift52, Ift88, Inpp5b, Ldlrad3, Notch4, Prkaca, Prkacb, Rfx4, Rps6ka2

Further genes annotated to more specific terms (56):
Acp4 Angptl8 Anxa2 Astl Bag2 Ccbe1 Cdh1 Chac1 Cntn2 Cpb2 Ctnnd1 Ctsz Eno1 F12 Fmr1 Furin Fuz Gas1 Glg1 Gsk3b Gsn Hpn Hpse Il1r2 Kng2
Lrrk2 Mbl2 Mdm2 Meltf Mir152 Mmp14 Myh9 Nkd2 Nlrc4 Plgrkt Ppp1r15a Rhbdd1 Ruvbl1 S100a10 Serpine1 Serpine2 Serpinf2 Snx12 Spon1 Src Sufu Thbs1 Timm17a Timm23 Tmem98
Tnp1 Tnp2 Usp17l8 Usp17la Usp17la2 Usp17lh

Identifier: GO:0070613
Synonyms: regulation of protein maturation by peptide bond cleavage
Parent terms: is a regulation of proteolysis; is a regulation of protein maturation
Regulates: regulates protein processing
Child terms with annotated genes: regulation of plasminogen activation (14); positive regulation of protein processing (32); negative regulation of protein processing (24); regulation of protein processing in phagocytic vesicle (2)
